GO term: positive regulation of establishment of protein localization
Species: Caenorhabditis elegans
Database: Gene Ontology annotations
Description: Any process that activates or increases the frequency, rate or extent of establishment of protein localization.
Identifier: GO:1904951
Synonyms: positive regulation of establishment of protein localisation; positive regulation of protein positioning; positive regulation of protein recruitment; up regulation of establishment of protein localisation; up regulation of establishment of protein localization; up regulation of protein positioning
Parent terms: is a positive regulation of biological process; is a regulation of establishment of protein localization
Regulates: positively regulates establishment of protein localization
Child terms with annotated genes: positive regulation of protein transport (20); positive regulation of protein targeting to membrane (5)
Aspect: biological process
Evidence codes: IMP mutant phenotype

Genes annotated directly (3):
- rab-8 (Ras-related protein Rab-8A): involved in, IMP (has input cnt-1) PMID:22869721
- pat-4 (Integrin-linked protein kinase homolog pat-4): involved in, IMP (has input unc-112; occurs in body wall musculature; occurs in M band; occurs in striated muscle dense body) PMID:22761445
- rab-10 (Ras-related protein Rab-10): involved in, IMP (has input cnt-1) PMID:22869721

Further genes annotated to more specific terms (25):
- aak-2 (5'-AMP-activated protein kinase catalytic subunit alpha-2)
- aex-4 (t-SNARE protein aex-4)
- arf-6 (ADP-ribosylation factor 6)
- asna-1 (ATPase asna-1)
- ccd-5 (C2 domain-containing protein)
- cdk-5 (Cyclin-dependent-like kinase 5)
- cnt-1 (ANK_REP_REGION domain-containing protein;Arf-GAP with coiled-coil, ANK repeat and PH domain-containing protein 2;Truncated cnt-1)
- dkf-1 (Serine/threonine-protein kinase dkf-1)
- dpy-23 (AP-2 complex subunit mu)
- emb-9 (Collagen alpha-1(IV) chain)
- F10C2.5 (alpha-1,2-Mannosidase)
- F11C1.7 (Mitochondrial fission factor)
- flp-2 (SPREPIRF-amide)
- frpr-18 (FMRFamide peptide receptor frpr-18)
- glo-2 (Biogenesis of lysosome-related organelles complex 1 subunit 6;Biogenesis of lysosome-related organelles complex 1 subunit 7)
- mff-1 (Mitochondrial fission factor)
- mff-2 (Mitochondrial fission factor)
- mig-14 (Protein wntless homolog)
- pdf-1 (Pigment dispersing factor homolog pdf-1)
- plc-1 (1-phosphatidylinositol 4,5-bisphosphate phosphodiesterase epsilon-1;Phosphoinositide phospholipase C)
- snpn-1 (SNAPIN protein homolog)
- ulp-4 (Ubiquitin-like protease 4)
- unc-104 (Kinesin-like protein unc-104)
- vha-19 (V-type proton ATPase subunit S1)
- W09G3.8 (Immediate early response 3-interacting protein 1)
